Relations of Homo sapiens IQCB1 in curated interaction databases, through Pathway Commons

IQCB1 interacts with ACTB (IntAct/BioGRID) [PMID 21565611]; ADAM32 (IntAct/BioGRID) [PMID 28514442]; AGPS (BioGRID) [PMID 34079125]; AHI1 (IntAct/BioGRID) [PMID 26638075]; ALB (IntAct/BioGRID) [PMID 21565611]; ALDOA (IntAct/BioGRID) [PMID 21565611]; ANAPC2 (BioGRID) [PMID 34079125]; ANGPT2 (IntAct/BioGRID) [PMID 21565611]; ANKAR (IntAct/BioGRID) [PMID 21565611]; ANXA2 (IntAct/BioGRID) [PMID 21565611]; ASPH (IntAct/BioGRID) [PMID 21565611]; ATP1A1 (IntAct/BioGRID) [PMID 21565611]; ATP5F1A (IntAct/BioGRID) [PMID 21565611]; ATP6V1G2 (IntAct/BioGRID) [PMID 21565611]; B2M (IntAct) [PMID 28169297]; BAP1 (BioGRID) [PMID 35446349]; BBIP1 (IntAct) [PMID 25552655]; BBS1 (IntAct) [PMID 25552655]; BBS10 (IntAct) [PMID 25552655]; BBS2 (IntAct) [PMID 25552655]; BBS4 (IntAct) [PMID 25552655]; BBS5 (IntAct) [PMID 25552655]; BBS7 (IntAct) [PMID 25552655]; BBS9 (IntAct) [PMID 25552655]; BOLA2 (IntAct/BioGRID) [PMID 21565611].
IQCB1 interacts with BOLA2B (IntAct/BioGRID) [PMID 21565611]; BPNT1 (IntAct/BioGRID) [PMID 21565611]; BSG (IntAct/BioGRID) [PMID 26186194, 28514442, 33961781]; C3orf52 (BioGRID) [PMID 33961781]; CA14 (IntAct/BioGRID) [PMID 26186194, 28514442, 33961781]; CAB39 (IntAct/BioGRID) [PMID 21565611]; CALB1 (IntAct/BioGRID) [PMID 21565611]; CALCOCO2 (IntAct/BioGRID) [PMID 21565611]; CALM1 (BIND/IntAct/BioGRID/HPRD) [PMID 15723066, 21565611, 23446637, 27173435, 33961781, 35271311]; CALM2 (BIND/IntAct/BioGRID/HPRD) [PMID 15723066, 21565611, 21602787, 23446637, 27173435, 33961781 and 1 more]; CALM3 (BIND/IntAct/BioGRID/HPRD) [PMID 15723066, 21565611, 23446637, 27173435, 33961781, 35271311]; CALML3 (IntAct/BioGRID) [PMID 32296183]; CALU (IntAct/BioGRID) [PMID 21565611]; CDC16 (IntAct/BioGRID) [PMID 28514442, 33961781]; CDH5 (IntAct/BioGRID) [PMID 28514442, 33961781]; CDIPT (IntAct/BioGRID) [PMID 21565611]; CEP128 (IntAct/BioGRID) [PMID 26638075]; CEP162 (IntAct/BioGRID) [PMID 26638075]; CEP290 (IntAct/BioGRID) [PMID 18723859, 21565611, 23446637, 25552655, 26638075, 27173435 and 3 more]; CEP97 (IntAct/BioGRID) [PMID 27173435]; CKB (IntAct/BioGRID) [PMID 21565611]; CKM (IntAct/BioGRID) [PMID 21565611]; CKMT1A (IntAct/BioGRID) [PMID 21565611]; CKMT1B (IntAct/BioGRID) [PMID 21565611]; CNNM4 (IntAct/BioGRID) [PMID 27173435].
IQCB1 interacts with CNTNAP2 (IntAct/BioGRID) [PMID 21565611]; CPLX1 (IntAct/BioGRID) [PMID 21565611]; CRISPLD2 (IntAct/BioGRID) [PMID 21565611]; CSGALNACT2 (IntAct/BioGRID) [PMID 28514442, 33961781]; CTLA4 (BioGRID) [PMID 33961781]; CUL3 (BioGRID) [PMID 35563538]; CXCR4 (BioGRID) [PMID 33961781]; DCD (IntAct/BioGRID) [PMID 21565611]; DDAH1 (IntAct/BioGRID) [PMID 21565611]; DGCR2 (BioGRID) [PMID 33961781]; DNAJA1 (IntAct/BioGRID) [PMID 21565611]; DNM1 (IntAct/BioGRID) [PMID 21565611]; DPYSL2 (IntAct/BioGRID) [PMID 21565611]; DSG1 (IntAct/BioGRID) [PMID 21565611]; DSP (IntAct/BioGRID) [PMID 21565611]; DTD1 (IntAct/BioGRID) [PMID 21565611]; DUSP16 (BioGRID) [PMID 33961781]; DYNLL1 (IntAct/BioGRID) [PMID 21565611]; ECH1 (IntAct/BioGRID) [PMID 21565611]; EEF1A1 (IntAct/BioGRID) [PMID 21565611]; EFNB1 (BioGRID) [PMID 33961781]; EGLN3 (BioGRID) [PMID 26972000]; EIF2B5 (BioGRID) [PMID 33961781]; EIF5A (IntAct/BioGRID) [PMID 21565611]; ELAPOR1 (BioGRID) [PMID 33961781].
IQCB1 interacts with ELAVL1 (BioGRID) [PMID 19322201]; EMD (IntAct/BioGRID) [PMID 21565611]; ENO3 (IntAct/BioGRID) [PMID 21565611]; EPHA1 (IntAct/BioGRID) [PMID 28514442]; ERC2 (IntAct/BioGRID) [PMID 21565611]; EXOC1 (IntAct/BioGRID) [PMID 21565611, 27173435, 28514442, 33961781]; EXOC4 (IntAct/BioGRID) [PMID 21565611, 27173435]; EXOC5 (IntAct/BioGRID) [PMID 27173435]; FAR1 (IntAct/BioGRID) [PMID 21565611]; FBXO2 (IntAct/BioGRID) [PMID 21565611]; FCGRT (IntAct/BioGRID) [PMID 28514442, 33961781]; FH (IntAct/BioGRID) [PMID 21565611]; FLG2 (IntAct/BioGRID) [PMID 21565611]; FLNA (IntAct/BioGRID) [PMID 21565611]; FLNC (IntAct/BioGRID) [PMID 21565611]; FSCN1 (IntAct/BioGRID) [PMID 21565611]; FTL (BioGRID) [PMID 33961781]; FYCO1 (IntAct/BioGRID) [PMID 21565611]; GAPDH (IntAct/BioGRID) [PMID 21565611]; GAS8 (IntAct/BioGRID) [PMID 21565611]; GDI1 (IntAct/BioGRID) [PMID 21565611]; GDI2 (IntAct/BioGRID) [PMID 21565611]; GEMIN2 (IntAct/BioGRID) [PMID 21565611]; GEMIN4 (IntAct/BioGRID) [PMID 21565611]; GNAI1 (IntAct/BioGRID) [PMID 21565611].
IQCB1 interacts with GPC4 (IntAct/BioGRID) [PMID 21565611]; GRB10 (IntAct/BioGRID) [PMID 21565611]; GSTM1 (IntAct/BioGRID) [PMID 21565611]; GUK1 (IntAct/BioGRID) [PMID 21565611]; GUSBP5 (BioGRID) [PMID 33961781]; GYPA (BioGRID) [PMID 33961781]; HADHA (IntAct/BioGRID) [PMID 21565611]; HADHB (IntAct/BioGRID) [PMID 21565611]; HBA1 (IntAct/BioGRID) [PMID 21565611]; HBA2 (IntAct/BioGRID) [PMID 21565611]; HDAC6 (IntAct/BioGRID) [PMID 23752268]; HIRIP3 (IntAct/BioGRID) [PMID 21565611]; HNRNPA2B1 (IntAct/BioGRID) [PMID 21565611]; HNRNPF (IntAct/BioGRID) [PMID 21565611]; HRNR (IntAct/BioGRID) [PMID 21565611]; HSP90AA1 (IntAct/BioGRID) [PMID 21565611]; HSP90B1 (BioGRID) [PMID 21565611]; HSPA5 (IntAct/BioGRID) [PMID 21565611]; HSPA6 (IntAct/BioGRID) [PMID 21565611]; HSPA8 (IntAct/BioGRID) [PMID 21565611]; HSPA9 (IntAct/BioGRID) [PMID 21565611]; HSPB1 (IntAct/BioGRID) [PMID 21565611]; IGHG1 (IntAct) [PMID 21565611]; IGKV1-5 (IntAct) [PMID 21565611]; IL17RA (BioGRID) [PMID 33961781].
IQCB1 interacts with IQGAP3 (IntAct/BioGRID) [PMID 21565611]; IRAK2 (IntAct/BioGRID) [PMID 21903422]; ITGA11 (IntAct/BioGRID) [PMID 21565611]; KCNA2 (BioGRID) [PMID 33961781]; KIF9 (IntAct/BioGRID) [PMID 32296183]; KPRP (BioGRID) [PMID 21565611]; KRT1 (BioGRID) [PMID 21565611]; KRT10 (BioGRID) [PMID 21565611]; KRT14 (BioGRID) [PMID 21565611]; KRT16 (BioGRID) [PMID 21565611]; KRT17 (BioGRID) [PMID 21565611]; KRT18 (BioGRID) [PMID 21565611]; KRT2 (BioGRID) [PMID 21565611]; KRT5 (BioGRID) [PMID 21565611]; KRT6A (BioGRID) [PMID 21565611]; KRT6B (BioGRID) [PMID 21565611]; KRT6C (BioGRID) [PMID 21565611]; KRT74 (BioGRID) [PMID 21565611]; KRT78 (BioGRID) [PMID 21565611]; KRT8 (BioGRID) [PMID 21565611]; KRT87P (BioGRID) [PMID 21565611]; KRT9 (BioGRID) [PMID 21565611]; LATS2 (IntAct/BioGRID) [PMID 32707033]; LDHAL6A (IntAct/BioGRID) [PMID 21565611]; LDLRAD1 (BioGRID) [PMID 33961781].
IQCB1 interacts with LDOC1 (IntAct/BioGRID) [PMID 32296183]; LOX (IntAct/BioGRID) [PMID 21565611]; LPCAT2 (IntAct/BioGRID) [PMID 21565611]; LTBR (IntAct/BioGRID) [PMID 26186194, 28514442, 33961781]; LTN1 (IntAct/BioGRID) [PMID 21565611]; MAG (IntAct/BioGRID) [PMID 21565611]; MAP1B (IntAct/BioGRID) [PMID 21565611]; MAP1LC3A (IntAct) [PMID 20562859]; MAPRE1 (IntAct/BioGRID) [PMID 21565611]; MARCHF7 (BioGRID) [PMID 28498859]; MDH1 (IntAct/BioGRID) [PMID 21565611]; MNS1 (IntAct/BioGRID) [PMID 32296183]; MRFAP1L1 (BioGRID) [PMID 33961781]; MRPL16 (IntAct/BioGRID) [PMID 21565611]; MSR1 (IntAct/BioGRID) [PMID 21565611]; MYH9 (IntAct/BioGRID) [PMID 21565611]; MYO1C (IntAct/BioGRID) [PMID 21565611]; NAP1L1 (IntAct/BioGRID) [PMID 21565611]; NCAPH2 (IntAct/BioGRID) [PMID 28514442, 33961781]; NEFM (IntAct/BioGRID) [PMID 21565611]; NIN (IntAct/BioGRID) [PMID 26638075]; NUDT3 (IntAct/BioGRID) [PMID 21565611]; NUP188 (IntAct/BioGRID) [PMID 21565611]; OXCT1 (IntAct/BioGRID) [PMID 21565611]; PAFAH1B1 (IntAct/BioGRID) [PMID 21565611].
IQCB1 interacts with PCDHB11 (IntAct/BioGRID) [PMID 28514442]; PCM1 (IntAct/BioGRID) [PMID 26638075]; PCMT1 (IntAct/BioGRID) [PMID 32296183]; PCP4 (IntAct/BioGRID) [PMID 21565611]; PCP4L1 (IntAct/BioGRID) [PMID 21565611]; PDE9A (IntAct/BioGRID) [PMID 32296183]; PEA15 (IntAct/BioGRID) [PMID 21565611]; PEBP1 (IntAct/BioGRID) [PMID 21565611]; PEDS1 (BioGRID) [PMID 21565611]; PEG10 (IntAct/BioGRID) [PMID 26186194, 28514442, 33961781]; PFDN2 (IntAct/BioGRID) [PMID 21565611]; PGAM1 (IntAct/BioGRID) [PMID 21565611]; PGD (IntAct/BioGRID) [PMID 21565611]; PGK1 (IntAct/BioGRID) [PMID 21565611]; PIPSL (BioGRID) [PMID 33961781]; PKM (BioGRID) [PMID 21565611]; PNMA2 (BioGRID) [PMID 33961781]; PPID (IntAct/BioGRID) [PMID 27173435]; PPP2R5A (BioGRID) [PMID 21565611]; PPP3R1 (IntAct/BioGRID) [PMID 21565611]; PPP4R1L (BioGRID) [PMID 33961781]; PRDX1 (IntAct/BioGRID) [PMID 21565611]; PRKAR1A (IntAct/BioGRID) [PMID 27173435]; PRKDC (IntAct/BioGRID) [PMID 21565611]; PRKN (BioGRID) [PMID 35509820].
IQCB1 interacts with PSKH2 (IntAct/BioGRID) [PMID 32707033]; PSMA1 (IntAct/BioGRID) [PMID 21565611]; PSMA2 (IntAct/BioGRID) [PMID 21565611]; PSMA3 (IntAct/BioGRID) [PMID 21565611]; PSMA4 (IntAct/BioGRID) [PMID 21565611]; PSMA5 (IntAct/BioGRID) [PMID 21565611]; PSMA6 (IntAct/BioGRID) [PMID 21565611]; PSMA7 (IntAct/BioGRID) [PMID 21565611]; PSMB1 (IntAct/BioGRID) [PMID 21565611]; PSMB2 (IntAct/BioGRID) [PMID 21565611]; PSMB3 (IntAct/BioGRID) [PMID 21565611]; PSMB4 (BioGRID) [PMID 21565611]; PSMB5 (IntAct/BioGRID) [PMID 21565611]; PSMB6 (IntAct/BioGRID) [PMID 21565611]; PSMB7 (IntAct/BioGRID) [PMID 21565611]; PTBP3 (IntAct) [PMID 22575643]; PTPN11 (IntAct/BioGRID) [PMID 21565611]; QDPR (IntAct/BioGRID) [PMID 21565611]; RAB14 (IntAct/BioGRID) [PMID 21565611]; RAB1A (IntAct/BioGRID) [PMID 21565611]; RAB35 (IntAct/BioGRID) [PMID 21565611]; RAB3C (IntAct/BioGRID) [PMID 21565611]; RAC1 (IntAct/BioGRID) [PMID 27173435]; RAF1 (IntAct/BioGRID) [PMID 27173435]; RCN2 (IntAct/BioGRID) [PMID 21565611].
IQCB1 interacts with RECQL4 (BioGRID) [PMID 29229926]; RET (BioGRID) [PMID 26638075]; RNF135 (IntAct/BioGRID) [PMID 28514442, 33961781]; RNH1 (IntAct/BioGRID) [PMID 21565611]; RPGR (BioGRID) [PMID 15723066]; RRBP1 (IntAct/BioGRID) [PMID 21565611]; RUBCN (BioGRID) [PMID 33961781]; RUVBL1 (IntAct) [PMID 29959317]; S100P (BioGRID) [PMID 33961781]; SCARA3 (IntAct/BioGRID) [PMID 26186194, 28514442, 33961781]; SEC16A (IntAct/BioGRID) [PMID 21565611]; SERPINH1 (IntAct/BioGRID) [PMID 21565611]; SESTD1 (IntAct/BioGRID) [PMID 32296183]; SGPL1 (IntAct/BioGRID) [PMID 21565611]; SH3BGRL2 (IntAct/BioGRID) [PMID 21565611]; SIRT1 (BioGRID) [PMID 23382074]; SIRT6 (IntAct/BioGRID) [PMID 28514442]; SKP1 (IntAct/BioGRID) [PMID 21565611]; SLC25A3 (IntAct/BioGRID) [PMID 21565611]; SLC5A3 (IntAct/BioGRID) [PMID 21565611]; SMARCD1 (IntAct/BioGRID) [PMID 32296183]; SMN1 (IntAct/BioGRID) [PMID 21565611]; SMN2 (IntAct/BioGRID) [PMID 21565611]; SNAPC4 (BioGRID) [PMID 33961781]; SPATA24 (IntAct/BioGRID) [PMID 21565611].
IQCB1 interacts with SPG21 (IntAct/BioGRID) [PMID 32296183]; SPINT2 (IntAct/BioGRID) [PMID 26186194, 28514442, 33961781]; SQOR (IntAct/BioGRID) [PMID 21565611]; STXBP1 (IntAct/BioGRID) [PMID 21565611]; SVOPL (IntAct/BioGRID) [PMID 21565611]; SYN2 (IntAct/BioGRID) [PMID 21565611]; TANK (IntAct/BioGRID) [PMID 30561431]; THBS1 (IntAct/BioGRID) [PMID 21565611]; TMED1 (IntAct/BioGRID) [PMID 27173435]; TMEM59 (BioGRID) [PMID 33961781]; TMEM74 (BioGRID) [PMID 33961781]; TMOD1 (BioGRID) [PMID 34079125]; TPI1 (IntAct/BioGRID) [PMID 21565611]; TRAK2 (BioGRID) [PMID 26186194]; TRIM21 (IntAct/BioGRID) [PMID 21565611]; TRIM32 (IntAct/BioGRID) [PMID 25552655, 28498859]; TRIM52 (BioGRID) [PMID 33961781]; TTC8 (IntAct) [PMID 25552655]; TUBA1A (IntAct/BioGRID) [PMID 21565611]; TUBA1B (IntAct/BioGRID) [PMID 21565611]; TUBA1C (IntAct/BioGRID) [PMID 21565611]; TUBA4A (IntAct/BioGRID) [PMID 21565611]; TUBA4B (IntAct) [PMID 21565611]; TUBB (IntAct/BioGRID) [PMID 21565611]; TUBB2A (IntAct/BioGRID) [PMID 21565611].
IQCB1 interacts with TUBB3 (IntAct/BioGRID) [PMID 21565611]; TUBB4B (IntAct/BioGRID) [PMID 21565611]; TUBB6 (IntAct/BioGRID) [PMID 21565611]; TUBB8 (IntAct/BioGRID) [PMID 21565611]; TWF2 (IntAct/BioGRID) [PMID 21565611]; UBB (BioGRID) [PMID 21565611]; UBE2K (IntAct/BioGRID) [PMID 21565611]; UBE2V1 (IntAct/BioGRID) [PMID 21565611]; UBE3B (IntAct/BioGRID) [PMID 21565611]; UCHL1 (IntAct/BioGRID) [PMID 21565611]; USP9X (BioGRID) [PMID 28498859, 30584065]; VAMP2 (IntAct/BioGRID) [PMID 21565611]; VCP (BioGRID) [PMID 23383273]; XPO1 (BioGRID) [PMID 26673895]; XPOT (IntAct/BioGRID) [PMID 21565611]; YBX1 (IntAct/BioGRID) [PMID 21565611]; YWHAB (IntAct/BioGRID) [PMID 21565611]; YWHAH (IntAct/BioGRID) [PMID 36931259]; ZRANB1 (BioGRID) [PMID 33853758].
IQCB1 is in a complex with CEP290 (IntAct/CORUM) [PMID 14681455, 23446637, 28401750].